# Sapovirus Hu/Nagoya/NGY-1/2012/JPN non-structural proteins and a major structural protein

Organism: Homo sapiens
Source: Enrichr library Virus-Host PPI P-HIPSTer 2020
Set type: human proteins that interact, or are predicted to interact, with a virus or viral protein
Resource: http://phipster.org/

Genes (45):
- AHCY (adenosylhomocysteinase)
- APP (amyloid beta precursor protein)
- ARRB2 (arrestin beta 2)
- ATM (ATM serine/threonine kinase)
- BRCA1 (BRCA1 DNA repair associated)
- CFTR (CF transmembrane conductance regulator)
- CTNNB1 (catenin beta 1)
- ELAVL1 (ELAV like RNA binding protein 1)
- EP300 (EP300 lysine acetyltransferase)
- ESR1 (estrogen receptor 1)
- FN1 (fibronectin 1)
- GRB2 (growth factor receptor bound protein 2)
- HSPA8 (heat shock protein family A (Hsp70) member 8)
- ITGA4 (integrin subunit alpha 4)
- NDUFA9 (NADH:ubiquinone oxidoreductase subunit A9)
- NPM1 (nucleophosmin 1)
- PAICS (phosphoribosylaminoimidazole carboxylase and phosphoribosylaminoimidazolesuccinocarboxamide synthase)
- PFAS (phosphoribosylformylglycinamidine synthase)
- PKM (pyruvate kinase M1/2)
- PRKAA1 (protein kinase AMP-activated catalytic subunit alpha 1)
- PSMC1 (proteasome 26S subunit, ATPase 1)
- PSMC2 (proteasome 26S subunit, ATPase 2)
- PSMC4 (proteasome 26S subunit, ATPase 4)
- PSMC5 (proteasome 26S subunit, ATPase 5)
- PSMC6 (proteasome 26S subunit, ATPase 6)
- RB1 (RB transcriptional corepressor 1)
- RBL1 (RB transcriptional corepressor like 1)
- RBL2 (RB transcriptional corepressor like 2)
- RUVBL1 (RuvB like AAA ATPase 1)
- SFN (stratifin)
- SRC (SRC proto-oncogene, non-receptor tyrosine kinase)
- STAT1 (signal transducer and activator of transcription 1)
- STAT3 (signal transducer and activator of transcription 3)
- TERF1 (telomeric repeat binding factor 1)
- TERF2 (telomeric repeat binding factor 2)
- TK1 (thymidine kinase 1)
- TP53 (tumor protein p53)
- VCAM1 (vascular cell adhesion molecule 1)
- VCP (valosin containing protein)
- YWHAB (tyrosine 3-monooxygenase/tryptophan 5-monooxygenase activation protein beta)
- YWHAE (tyrosine 3-monooxygenase/tryptophan 5-monooxygenase activation protein epsilon)
- YWHAG (tyrosine 3-monooxygenase/tryptophan 5-monooxygenase activation protein gamma)
- YWHAH (tyrosine 3-monooxygenase/tryptophan 5-monooxygenase activation protein eta)
- YWHAQ (tyrosine 3-monooxygenase/tryptophan 5-monooxygenase activation protein theta)
- YWHAZ (tyrosine 3-monooxygenase/tryptophan 5-monooxygenase activation protein zeta)
